Organism: Schizosaccharomyces pombe
Source: PomBase single-locus phenotype annotations

Genes whose perturbation gives this phenotype (1):
- par1 (serine/threonine protein phosphatase PP2A regulatory subunit B-56 Par1): par1delta (deletion, microscopy) PMID:12546793

Phenotype: increased protein phosphorylation during mitotic exit
A cellular process during mitosis in which the phosphorylation of one or more specific proteins, or of specific protein sites, occurs to a greater extent than normal during mitotic exit.
Identifier: FYPO:0007897
Parent terms: is a increased protein phosphorylation during mitosis
